ZNF282 (zinc finger protein 282)
Homo sapiens, ChEA3 tissue library, cervix

Content: genes co-expressed with the factor in samples of this tissue

Co-expressed genes (300):
SCAF1, NACC1, CSK, RAVER1, GMEB2, MAP1S, ZNF628, PWWP2B, CSNK1G2, REXO1, KLF16, FBRSL1, PTBP1, VPS37C, FBRS, SPINDOC, ARHGDIA, AGAP3, TMEM259, U2AF2, DDX54, SF3A2, MAP3K10, DCAF15, KHSRP,
ZC3H3, NCLN, AXIN1, CDC42EP1, TEAD4, TNK1, TRIM28, MBD6, PCGF2, CDC34, RAB11B, SACK1H, NR1H2, ZNF653, PRR12, CPTP, OGFR, SIRT6, PEX14, GNA11, PTPN23, CHMP1A, PRRC2A, ZNF787, RNF44,
GIT1, PRR14, NR2F6, DVL1, STRN4, ZBTB7B, BTBD2, BCL9L, DOT1L, R3HDM4, TMUB1, MED25, MAP2K7, UPF1, SAMD1, TCF3, PREB, ZYX, ZNF598, SLC25A22, CDR2L, PPP6R1, JUP, POLR2A, ATG4D,
DOHH, SLC2A4RG, SH3GL1, RASSF7, SNRNP70, NSMF, UBTF, FSCN1, PRMT1, ARRDC2, UBALD2, CHERP, BICRA, ELF4, RBM42, NOC4L, ATXN7L3, KLC2, MOB2, PIAS4, HRAS, ARL8A, ZNF777, NFKBIL1, KMT2B,
UBE2O, GAS2L1, VAC14, SSBP4, RAB35, CAMSAP3, SGTA, MTA1, DNAAF5, SETD1A, FKBP8, ERF, TMEM201, ZNF865, RAI1, COPE, DHX37, SH2B2, XAB2, RANBP3, HCFC1, INTS15, MRPL4, CENPB, DEAF1,
HSPBP1, TTLL12, DGKZ, POLD1, CDIP1, EPS8L2, NELFB, PELP1, WDR18, RAB40C, PRICKLE3, NUP62, AMH, CCDC61, PHRF1, ABCD1, IMPDH1, BAG6, MINK1, MAPK7, DAZAP1, ZNF768, ELK1, CARM1, KCTD5,
RNF126, ARHGEF18, PPAN, MTA2, TSC22D4, ACD, MEN1, ZNF837, RELA, ZMIZ2, NPRL3, TESK1, PPDPF, CRTC2, FPGS, THOP1, POLR2E, FARSA, GATA2, ISOC2, TRIP6, UBALD1, USF2, PTGES2, KCTD15,
FAM53B, CORO1B, SCAND1, PNPLA2, PCIF1, SLC25A39, GRK2, PIP5K1C, ZNF212, CTDSP1, TRADD, ZNF672, ENKD1, ADRM1, ATXN2L, CLTB, B4GALT2, SOX12, RARA, SF3A1, SAP25, MNX1, GRIN2D, MPND, TRABD,
ZNF296, BRAT1, MIF, HSPB1, TAOK2, PITPNM1, CACTIN, ZDHHC8, GIPC1, FLII, PLEKHN1, INO80E, PRKCSH, CASKIN2, NLRX1, MED15, MAD1L1, ADAT3, FAM222A, SOX18, TBC1D25, ZNF579, CTU1, ZNF784, STX1A,
RAB5C, TMEM250, INPP5E, PFN1, ZNRF2P1, CBX2, SLC75A1, RNPEPL1, TMEM132A, CAPN15, IRF2BP1, SARS2, HMGA1, TBC1D13, LMNB2, TJAP1, LMTK3, FBXL16, RP11-5A19.5, SEPTIN9, ZNF592, SCYL1, LRP3, SIPA1, EMD,
MKNK2, RNF40, AC112497.1, GZMM, PEMT, AGPAT2, PAQR4, DUSP7, KEAP1, PAK4, CYBA, TMCC2, UBE2M, PGAP6, MRPL12, EIF3B, PFKL, ZNF219, EFNA3, A4GALT, TMEM161A, TRIM26, BOK, YIPF2, LY6E,
INTS5, SELENOO, ADISSP, JOSD2, RIN1, SMARCA4, CCNO, NR1D1, ZNF524, RNF187, PTOV1, RBM38, AKT1S1, CEP170B, MBD1, MAP2K2, TAF6, ZIC2, PLPPR2, RAB11FIP5, CBX4, MRPS12, RNF220, DDA1, PSMD3
